Hyperphalangy of the 4th finger
Homo sapiens, Human Phenotype Ontology gene annotations

An accessory phalanx of the fourth (ring) finger that is arranged linearly with the other phalanges. Hyperphalangy results from an accessory ossification center at the metacarpophalangeal joint.

Identifier: HP:6000865
Synonyms: Hyperphalangy of fourth finger
Parent terms: is a Finger hyperphalangy

Genes with this phenotype in their diseases (1):
- BPNT2 (3'(2'), 5'-bisphosphate nucleotidase 2): chondrodysplasia with joint dislocations, gPAPP type (OMIM:614078)
